Charcot-Marie-Tooth disease type 4B3 ORPHA:363981
Homo sapiens, Enrichr library Orphanet Augmented 2021

Set type: genes associated with a disease
Resource: http://www.orphadata.org/

Genes (101):
PPP1R9B, POLRMT, UPF1, WDR24, PRR12, GIT1, WIZ, SPPL2B, ATP13A2, TSC2, ZNF865, TAOK2, LMF2, PLEKHM2, CAPN15, ANAPC2, PRRC2A, SCAP, LZTR1, NEURL4, KIFC2, TUBGCP6, LLGL1, PITPNM1, TAB1,
FAAP100, ATG2A, MIB2, CLCN7, SCAF1, ABHD17A, ACAP3, TELO2, TBC1D10B, RNF40, CIC, EDC4, PCNX3, INTS1, PNPLA6, CEP131, PRRC2B, EEF2, U2AF2, CPSF1, SBF1, CSNK1G2, CCAR2, MAP3K10, E4F1,
MED16, RABL6, REXO1, TMEM94, PPP6R1, DGKQ, VPS51, PPP1R12C, ATXN7L3, SNAPC4, FLYWCH1, NELFB, RANBP3, CTBP1, SNRNP70, BRF1, AP2A1, PKD1, CABIN1, FZR1, USP19, PKD1P1, SCRIB, HGS, ZC3H7B,
MBD3, EVI5L, MLLT1, TMEM259, ARHGEF18, MAPK8IP3, PTOV1, PTPN23, RAB40C, BTBD2, NCLN, IRF2BP1, SELENOO, INPP5E, ZNF316, FBXL19, ZDHHC8, PHRF1, ATP13A1, PPP6R2, ZNF598, ARFGAP1, DVL1, LRRC14, KLC2,
AP3D1
